regulation of glucose mediated signaling pathway
Homo sapiens, Gene Ontology annotations

Any process that modulates the frequency, rate or extent of glucose mediated signaling pathway.

Identifier: GO:1902659
Synonyms: regulation of glucose mediated signalling
Parent terms: is a regulation of signal transduction
Regulates: regulates glucose mediated signaling pathway
Child terms with annotated genes: positive regulation of glucose mediated signaling pathway (3)
Aspect: biological process
Evidence codes: IDA direct assay

Shown not to apply (1):
- UBTF (upstream binding transcription factor): involved in, IDA PMID:22368283

Further genes annotated to more specific terms (3):
PIH1D1 SMARCA4 SMARCB1
